glycolysis and gluconeogenesis
Homo sapiens, Harmonizome dataset KEGG Pathways

Set type: pathway
Association: protein-pathway associations from curated pathways
Measurement: association by literature curation

Genes (63):
- ACSS1 (acyl-CoA synthetase short chain family member 1)
- ACSS2 (acyl-CoA synthetase short chain family member 2)
- ACYP1 (acylphosphatase 1)
- ACYP2 (acylphosphatase 2)
- ADH1A (alcohol dehydrogenase 1A (class I), alpha polypeptide)
- ADH1B (alcohol dehydrogenase 1B (class I), beta polypeptide)
- ADH1C (alcohol dehydrogenase 1C (class I), gamma polypeptide)
- ADH4 (alcohol dehydrogenase 4 (class II), pi polypeptide)
- ADH5 (alcohol dehydrogenase 5 (class III), chi polypeptide)
- ADH6 (alcohol dehydrogenase 6 (class V))
- ADH7 (alcohol dehydrogenase 7 (class IV), mu or sigma polypeptide)
- ADHFE1 (alcohol dehydrogenase iron containing 1)
- AKR1A1 (aldo-keto reductase family 1 member A1)
- ALDH1A3 (aldehyde dehydrogenase 1 family member A3)
- ALDH1B1 (aldehyde dehydrogenase 1 family member B1)
- ALDH2 (aldehyde dehydrogenase 2 family member)
- ALDH3A1 (aldehyde dehydrogenase 3 family member A1)
- ALDH3A2 (aldehyde dehydrogenase 3 family member A2)
- ALDH3B1 (aldehyde dehydrogenase 3 family member B1)
- ALDH3B2 (aldehyde dehydrogenase 3 family member B2)
- ALDH7A1 (aldehyde dehydrogenase 7 family member A1)
- ALDH9A1 (aldehyde dehydrogenase 9 family member A1)
- ALDOA (aldolase, fructose-bisphosphate A)
- ALDOB (aldolase, fructose-bisphosphate B)
- ALDOC (aldolase, fructose-bisphosphate C)
- BPGM (bisphosphoglycerate mutase)
- DLAT (dihydrolipoamide S-acetyltransferase)
- DLD (dihydrolipoamide dehydrogenase)
- ENO1 (enolase 1)
- ENO2 (enolase 2)
- ENO3 (enolase 3)
- FBP1 (fructose-bisphosphatase 1)
- FBP2 (fructose-bisphosphatase 2)
- G6PC1 (glucose-6-phosphatase catalytic subunit 1)
- G6PC2 (glucose-6-phosphatase catalytic subunit 2)
- GALM (galactose mutarotase)
- GAPDH (glyceraldehyde-3-phosphate dehydrogenase)
- GAPDHS (glyceraldehyde-3-phosphate dehydrogenase, spermatogenic)
- GCK (glucokinase)
- GPI (glucose-6-phosphate isomerase)
- HK1 (hexokinase 1)
- HK2 (hexokinase 2)
- HK3 (hexokinase 3)
- LDHA (lactate dehydrogenase A)
- LDHAL6A (lactate dehydrogenase A like 6A)
- LDHAL6B (lactate dehydrogenase A like 6B)
- LDHB (lactate dehydrogenase B)
- LDHC (lactate dehydrogenase C)
- PDHA1 (pyruvate dehydrogenase E1 subunit alpha 1)
- PDHA2 (pyruvate dehydrogenase E1 subunit alpha 2)
- PDHB (pyruvate dehydrogenase E1 subunit beta)
- PFKL (phosphofructokinase, liver type)
- PFKM (phosphofructokinase, muscle)
- PFKP (phosphofructokinase, platelet)
- PGAM1 (phosphoglycerate mutase 1)
- PGAM2 (phosphoglycerate mutase 2)
- PGAM4 (phosphoglycerate mutase family member 4)
- PGK1 (phosphoglycerate kinase 1)
- PGK2 (phosphoglycerate kinase 2)
- PGM1 (phosphoglucomutase 1)
- PGM3 (phosphoglucomutase 3)
- PKLR (pyruvate kinase L/R)
- TPI1 (triosephosphate isomerase 1)
